Cytochrome P450 1B1 (CYP1B1)
Therapeutic Target Database, clinical trial target

Gene: CYP1B1
Synonyms: CYPIB1
Class: Paired donor oxygen oxidoreductase
EC number: EC 1.14.14.-
Function: In liver microsomes, this enzyme is involved in an NADPH-dependent electron transport pathway. It oxidizes a variety of structurally unrelated compounds, including steroids, fatty acids, retinoid and xenobiotics. Preferentially oxidizes 17beta-estradiol to the carcinogenic 4-hydroxy derivative, and a variety of procarcinogenic compounds to their activated forms, including polycyclic aromatic hydrocarbons. Promotes angiogenesis by removing cellular oxygenation products, thereby decreasing oxidative stress, release of antiangiogenic factor THBS2, then allowing endothelial cells migration, cell adhesion and capillary morphogenesis. These changes are concommitant with the endothelial nitric oxide synthase activity and nitric oxide synthesis. Plays an important role in the regulation of perivascular cell proliferation, migration, and survival through modulation of the intracellular oxidative state and NF-kappa-B expression and/or activity, during angiogenesis. Contributes to oxidative homeostasis and ultrastructural organization and function of trabecular meshwork tissue through modulation of POSTN expression. Cytochromes P450 are a group of heme-thiolate monooxygenases.

Drugs by highest clinical status
Phase 2: PINOCEMBRIN (inhibitor)
Phase 1: NARINGENIN (inhibitor)
Investigative: DIOSMETIN (inhibitor); ISOSAKUTANETIN (inhibitor); KAEMPFERIDE (inhibitor); TAMARIXETIN (inhibitor); 3-[2-(3,5-Dimethoxy-phenyl)-vinyl]-furan (inhibitor); ERIODICTYOL (inhibitor); HOMOERIODICTYOL (inhibitor); N-(2,4-Dimethoxy-phenyl)-3,5-dimethoxy-benzamide (inhibitor); 4-[2-(3,5-Dimethoxy-phenyl)-vinyl]-pyridine (inhibitor); 2-[2-(3,5-Dimethoxy-phenyl)-vinyl]-thiophene (inhibitor); CHRYSOERIOL (inhibitor); ISORHAMNETIN (inhibitor); ACACETIN (inhibitor); TRISMETHOXYRESVERATROL (inhibitor); Galangin (inhibitor); Chrysin (inhibitor); APIGENIN (inhibitor); KAEMPFEROL (inhibitor)
